homomeric SMAD protein complex
Macaca mulatta, Gene Ontology annotations

A protein complex composed of a single type of SMAD family proteins. In the absence of Smad4, phosphorylation of R-SMADs results in their homotrimerization. However, these complexes do not appear to import into the nucleus and are assumed to be transcriptionally inactive.

Identifier: GO:0071142
Parent terms: is a SMAD protein complex; part of cytoplasm
Aspect: cellular component
Evidence codes: IEA electronic annotation

Genes annotated directly (3):
- SMAD3 (SMAD family member 3): part of, IEA
- SMAD2 (SMAD family member 2): part of, IEA
- SMAD1 (SMAD family member 1): part of, IEA
